ALX4 (ALX homeobox 4)
Homo sapiens, TFLink, small- and large-scale evidence

Targets (25):
- REXO2 (RNA exonuclease 2)
- MEF2C (myocyte enhancer factor 2C)
- PPWD1 (peptidylprolyl isomerase domain and WD repeat containing 1)
- SLC41A2 (solute carrier family 41 member 2)
- NXPE1 (neurexophilin and PC-esterase domain family member 1)
- NEDD4 (NEDD4 E3 ubiquitin protein ligase)
- VPS50 (VPS50 subunit of EARP/GARPII complex)
- MCCC2 (methylcrotonyl-CoA carboxylase subunit 2)
- ARHGEF38 (Rho guanine nucleotide exchange factor 38)
- DNAJC21 (DnaJ heat shock protein family (Hsp40) member C21)
- CLOCK (clock circadian regulator)
- LSM5 (LSM5 homolog, U6 small nuclear RNA and mRNA degradation associated)
- DTWD1 (DTW motif tRNA-uridine aminocarboxypropyltransferase 1)
- NR5A2 (nuclear receptor subfamily 5 group A member 2)
- LMO7 (LIM domain 7)
- CENPF (centromere protein F)
- MLLT3 (MLLT3 super elongation complex subunit)
- KLF5 (KLF transcription factor 5)
- DUT (deoxyuridine triphosphatase)
- PPP1R12B (protein phosphatase 1 regulatory subunit 12B)
- ZFAND6 (zinc finger AN1-type containing 6)
- PDE4D (phosphodiesterase 4D)
- GCNT3 (glucosaminyl (N-acetyl) transferase 3, mucin type)
- HIKESHI (heat shock protein nuclear import factor hikeshi)
- APC (APC regulator of Wnt signaling pathway)
